Transcription factor: STB5 (Stb5p)
Species: Saccharomyces cerevisiae
Database: TFLink, small- and large-scale evidence

Targets (927):
AAD16, MCK1, PHS1, URB1, TSR2, BAT1, MOT3, VHT1, GTB1, AIM36, ADE4, RIB4, RPE1, RPL4A, PRY2, POL5, DAL4, TIF11, RRT8, NIP1, ERR3, BAT2, ALD5, MPP10, HIS5,
TY2B-OR2, SES1, RPS6A, BXI1, BUD22, MRP4, NOP4, ASR1, TPK2, RNH203, ERG1, BUD27, GPI1, MRS2, DAT1, TPC1, SFC1, LEU3, CIN1, TAF1, TRM1, PHO5, VID27, INO1, GLY1,
ENO2, TUB2, VMA16, LRS4, YOX1, STP3, CAT8, GPD1, RPL29, GND2, SNF11, ILV6, RPF2, ADE1, TMC1, PUS7, LCB2, IGD1, HAP4, POP1, RPS8B, ELO2, ECM29, MET10, KAP122,
MBP1, ISU1, EMC5, RIM21, PRM8, TPO4, DIM1, RBG1, RAD3, CLP1, DIG1, COS12, URA8, GIT1, MSN4, TRF5, REG2, UBC11, RPL35B, DCD1, MID2, DCS2, SGA1, SCT1, PCM1,
BNA7, RLP24, MPC2, BIR1, CSN9, BUD4, PEP3, RAD27, SNF7, RNR1, SRP40, SPB1, TEF1, ADH3, SIT4, MBB1, HGH1, DUO1, LTV1, AGA2, RME1, PEX18, ORM1, OST6, ERR2,
SUT1, BTN2, MAK5, RPN13, UTP21, LEE1, YIP4, RTC3, YCP4, RAS2, MSH1, SSU1, TDH2, TVP23, TMA23, GUA1, TIM10, TAT1, TKL1, FIT2, HXT4, ECM2, RBK1, IMA4, CCH1,
CRM1, GLN1, SEC65, IMD1, NOP53, CCW14, RRP9, STP4, NAN1, NCS2, OXA1, PXA1, RPS11B, ACA1, AFT1, SFG1, AKR2, MET5, LAS1, GCD14, MDH2, FRS1, SAM2, APL5, BMS1,
ISF1, PGI1, ALD4, TEF4, PCP1, ATO2, VHS1, RRP15, DBP2, SRV2, DHH1, COR1, RRP17, RPB5, CUP1-2, RPL27A, DRS1, MFA1, ADR1, DAL80, PRM5, RPL5, PUT4, MSC6, ECM22,
SPO73, HOM2, DPH5, CIN5, ERV15, KAP120, RRP12, BAS1, SER1, PEX30, MATALPHA1, NOP56, CDS1, NPC2, RPA135, GCY1, TY1B-PL, HEM12, BPL1, SSN2, FET4, AIM46, FCY21, BOR1, UBP5,
MIG2, DMA2, BTT1, URA1, ADH1, GAS3, CHO1, CHA1, UTP13, UTP20, ARO10, TUB4, SNQ2, PTR2, IDH1, NMD3, SEN1, ECM16, SWD3, TUB1, NOP8, TRZ1, HAS1, PXR1, OAC1,
POR2, DUG1, NUP133, RPL37B, LRP1, LPD1, THR1, ECM18, MCD4, FSH2, SYN8, RPS4B, URA7, TOS6, SLM1, GPI16, IRC6, COY1, POM33, YAP1801, HMO1, MRT4, ZEO1, DNM1, RPC82,
WSC2, HPT1, SUA5, ERG9, ALD6, YIP1, VHS3, PHO23, NOP15, RGS2, RSN1, HXT12, NUP1, ATO3, CYC1, RPS10B, CAJ1, POT1, MMP1, ABP1, TPS1, NUC1, FLR1, RNT1, NSA2,
AIF1, FMS1, CGR1, CSE4, MNN1, PLB2, ARE2, CTF13, PUS1, SOF1, TAH11, HCA4, CDC34, YPI1, NPL3, MLF3, AAT2, TDA7, YHM2, PDH1, THR4, MMF1, MET14, HSP78, RKI1,
ZRT3, DIC1, RPC10, PLC1, HCH1, ERG13, PET494, MF(ALPHA)1, PHO87, APT2, CSR1, PUS2, REI1, TCO89, CLB1, HOS2, NOP1, COS10, FAF1, NTE1, TDH3, CAD1, SPT16, ELO3, YCS4,
LCB3, TIP20, NAP1, UTR4, ATG5, HHF1, URK1, NCA3, PTK1, APA1, PRM4, FEX1, ALG3, NUP42, CWP1, YCK1, RPI1, SAS10, TAL1, HSP12, CAB1, FZO1, SAH1, BUD23, RPL41A,
RIO1, RPL41B, ACO2, NOP14, RRN3, RPA34, ESF2, REC104, STE2, PRP16, ISY1, RPC37, SGS1, ATG14, TDA4, SAD1, ERG26, RGI2, NOP58, RCN2, LYS21, TY1A-PR3, BRX1, COX20, RRN11,
RNH1, KAE1, ADH5, URB2, CUR1, DBP9, PHO85, KTR1, DRE2, DIS3, SIS1, RRP40, RPL6B, RIB7, NOP12, YBT1, STF2, DBP6, EMG1, RMR1, ARO3, ACH1, LSB3, IPI1, RPL35A,
CAM1, COT1, POP3, CUP1-1, RPL24B, MIX17, PNS1, EMI2, ATR1, ELP6, DPL1, MTH1, SHB17, IKI3, CCW22, RRD1, TIM11, GND1, LAP2, ENV9, MET30, TRM2, AIM39, PAL1, PHM7,
SAG1, CDC45, ASC1, RPS1A, TDH1, GPX2, RPS14B, ATG40, RPA190, COP1, DBP10, ROM1, WTM2, SCW4, SQS1, MET13, NDT80, PGK1, GGC1, FPR2, ATP20, MNR2, AAD6, SDS24, LEU1,
CIS3, UBR1, FYV12, HSP42, TOA1, RPL24A, SQT1, LIN1, SPE2, SPG1, TY2B-LR1, PAI3, TIM12, PRE8, SDH7, PWP1, SET5, RPS27B, RTN1, XKS1, STB5, RPB10, PUF2, LEU2, RPS4A,
HEM1, NDE1, RRS1, PEX1, GIP3, ERG11, KRI1, YAH1, MDE1, EPT1, ISU2, URA5, RBD2, ARN1, LST4, HEK2, RRD2, RIB3, STE3, MOT2, TY1B-DR6, CYT2, EMC2, TRM112, RPL2B,
SAM1, ASN2, LIA1, VPS45, SVS1, OST3, REA1, SUN4, ECM13, RPS1B, AAD14, GPI14, GIC1, ELP3, FAA1, RPL42A, PWP2, IZH2, YEF1, AI5_ALPHA, RSA4, RSA3, GAP1, ANP1, HXT1,
CHS7, RRP8, CAT2, NOB1, HAP2, SWT21, RPM2, SNU13, DPH2, PER33, GCV2, RPS30B, REX4, TSC10, DSK2, ZDS1, ISA1, GNP1, UTH1, TPA1, UFO1, UIP4, RPL7B, GUT2, ENP2,
YAP1802, IRC23, RAD53, SNA2, AGA1, ALG13, PDA1, RPL4B, ROK1, CCM1, RPS19A, ESF1, MEP3, VRG4, UTP25, NSE4, SPA2, LOS1, SIT1, LAM5, SPS18, NOP16, TY2B-GR2, RRP14, MKC7,
DLD1, DAP2, PRS1, PHM6, IBA57, RIO2, NOC4, HNT2, PRO3, RGD2, PIN3, PYC1, PHD1, LYS20, USO1, ACL4, SCS7, ERR1, NOP10, POR1, COQ6, PTP3, GDH1, KNH1, LSM2,
DAK2, SDA1, MCH1, CBF2, PEX4, CRC1, NTG2, UTP14, ARN2, LSC1, PFK27, RSM26, PIR1, CPD1, BUD13, DSE2, TAM41, TY1B-ER1, ADH2, NCL1, VID30, DIP5, PRM1, MRD1, CLN2,
NIP7, CLN1, EFT1, CTK3, NOG1, COQ4, RRP43, BGL2, SML1, OM45, GEP3, SVF1, HSH49, ESC2, MCH4, DUS3, VID24, MF(ALPHA)2, SDS23, RPL8B, TRL1, UTP23, MRP1, PHR1, DSD1,
FUI1, HXT13, PHM8, ATG22, SLC1, LEU9, DBP5, FUN30, IFA38, SND3, CYC7, SPC98, IXR1, SOL2, YPD1, GAS2, CAP1, MUP1, RPP0, SFL1, NUS1, IOC4, LYS14, RSE1, FOX2,
FUN12, ZUO1, FIS1, TCB1, SIP4, HXK1, IKS1, VHR1, CCA1, SOL3, YKE2, EBP2, PCI8, NEW1, SRL1, RPL8A, PMP1, RPS7A, DMA1, YAP6, AMN1, QCR7, TOF1, PRT1, YIH1,
PAF1, MRK1, LYS1, SHY1, RIM11, ECM3, TDA1, STR3, IRC20, ADK2, DSF2, RIX1, MTD1, RPS12, TAT2, SMF2, BMH1, SPC97, VCX1, IKI1, SSP1, ERG3, SBH2, ARC35, CYS3,
GET2, HMG1, GDT1, SPC2, PRP9, PBA1, UGA4, IPP1, PST1, TIM44, UTP7, FMP48, RPL33A, HMT1, LTP1, DER1, SWP1, ENO1, RPS30A, NMD5, PHO84, WSC4, VPS54, MRPL4, TSC13,
MPC3, ARA1, PDR16, RPL37A, HUG1, CHL1, DBP7, TOM70, GAL1, YIF1, DXO1, RRP4, BUD21, LAC1, GSP1, DDI3, AQR1, RPA49, ERG5, GCD10, SSU72, RPS0B, UTR2, TIP1, OLE1,
RET1, DJP1, PSR1, STO1, GPP1, MEK1, AHA1, ROX1, IPT1, STL1, RPL42B, RNY1, GPI2, PGA3, OGG1, ATP19, ERG28, YVC1, HYP2, HMLALPHA1, SDC1, CDA1, DYN2, BDH2, BNR1,
STE24, URA4, ARC1, GDH3, RRT14, PAN6, ERV46, ATP18, SUP45, UTP8, GAB1, HOM6, AGP1, GSP2, ALD3, VHR2, MET6, YRO2, RIX7, ABP140, DPB11, LCB1, PRS4, GPM2, HMRA1,
PDB1, AGX1, RPA43, UTP15, SPE1, TY3A-G, MCT1, RAT1, SKS1, ALT1, MAK16, MGA1, HOR7, SSF1, MOD5, GOR1, DTR1, GGA1, MFB1, ALD2, ERG7, RPS0A, CBP1, RRB1, YET2,
NOP2, UTP9, ADH6, FPR1, TYS1, PUP1, LCP5, SAT4, PUF6, NTO1, ERG2, BCP1, FUN26, IPI3, RGM1, MDY2, RCM1, RRP36, PDR5, SAP185, RMI1, BAR1, VPS73, KEI1, GSY1,
ASP1, BNA1, MET17, NUP170, GAC1, GPI12, FUS1, RTT10, SLX9, ZWF1, FLC2, SYG1, PMA1, TY1B-BR, TIF6, RPL3, CPT1, IMP4, FUM1, SNU71, SDT1, DAS1, IMA5, FEX2, KRE1,
PRE10, PMC1
